Kinase: GUCY2C (guanylate cyclase 2C)
Species: Homo sapiens
Database: KEA3, STRING library
Content: functional partners from STRING

Associated proteins (781):
A1BG-AS1 A4GNT AAAS ABCA4 ACAA1 ACACA ACAN ACE ACE2 ACP5 ACR ACTA1 ACTA2 ACTB ACTBL2 ACTC1 ACTG1 ACTG2 ACTL10 ACTL6A ACTL6B ACTL7A ACTL7B ACTL8 ACTL9
ACTR10 ACTR1A ACTR1B ACTR2 ACTR3 ACTR3B ACTR3C ACTR8 ACTRT1 ACTRT2 ACTRT3 ADAMTS18 ADCY1 ADCY10 ADCY2 ADCY3 ADCY4 ADCY5 ADCY6 ADCY7 ADCY8 ADCY9 ADIPOQ AGA AGTPBP1
AIF1 AIF1L AIPL1 AK9 AKT1 ALB ALDH2 ALDH3A2 ALDH3B2 ALDH7A1 ALKAL1 ALKAL2 ANKMY2 ANKRA2 APC APC2 ARF1 ARF3 ARF4 ARF5 ARF6 ARL1 ARL10 ARL11 ARL13B
ARL14 ARL15 ARL16 ARL17A ARL17B ARL3 ARL4A ARL4C ARL4D ARL5A ARL5B ARL5C ARL6 ARL8A ARL8B ARL9 ARR3 ARRB1 ARRB2 ATM ATP8B3 AVPR2 BLNK BLTP1 BSN
BTNL3 BTNL8 C1QL4 CA9 CABP1 CABP2 CABP4 CABP5 CABP7 CAGE1 CALB1 CALB2 CALCOCO2 CALM1 CALM2 CALM3 CALML3 CALML4 CALML5 CALML6 CALN1 CAMKK1 CAMKK2 CAP1 CAP2
CARTPT CASP3 CAT CAV1 CCDC124 CCDC186 CCND1 CCT3 CDC16 CDC42 CDH17 CDHR1 CDK9 CDX1 CDX2 CEACAM5 CETN1 CETN2 CETN3 CFL1 CFL2 CFTR CGA CHEK2 CHM
CHP1 CHP2 CIB1 CIB2 CIB3 CIB4 CIMIP6 CLCA1 CLDN2 CLPP CLRN3 CLXN CNBD2 CNGA1 CNGA2 CNGA3 CNGB1 CNGB3 CNOT1 CPLANE2 CPVL CRYGD CTAG1A CTAG1B CTSA
CTSB CTSC CTSG CTSH CTSK CTSL CTSO CTSS CTSV CTSZ CYCS DDX21 DDX53 DGKA DGKI DIRAS1 DIRAS2 DIRAS3 DLG2 DNAJB6 DNAJB7 DNAJC27 DOCK11 DRC8 DSTN
ECD EDN1 EDNRA EEF2 EFCAB11 EFCAB13 EFCAB3 EFCAB6 EFCAB7 EFCAB9 EGF EMD EML3 ENDOG ENPP1 ENPP3 ENTPD1 ENTPD3 ENTPD8 EPCAM ERAS ERCC5 ETHE1 EXOG F2
FAM3D FBN2 FBP1 FER1L6 FETUB FLVCR2 FMN1 FN1 GAA GAPDH GBA1 GCA GCAT GCC1 GCC2 GCDH GCG GCH1 GCM2 GDE1 GDPD1 GDPD2 GDPD3 GDPD4 GDPD5
GEM GGACT GGCT GGT1 GGT2P GGTLC3 GIPC1 GIPC2 GIPC3 GLS GLYAT GMPS GNA11 GNA12 GNA13 GNA14 GNA15 GNAI1 GNAI2 GNAI3 GNAL GNAO1 GNAQ GNAS GNAT1
GNAT2 GNAT3 GNAZ GNB1 GNB2 GNB3 GNB4 GNB5 GPA33 GPCPD1 GPN2 GPX2 GPX4 GPX5 GRID2IP GRK1 GRK7 GTF3C6 GUCA1A GUCA1B GUCA1C GUCA2A GUCA2B GUCY1A1 GUCY1A2
GUCY1B1 GUCY2D GUCY2F GUF1 HACE1 HARS2 HES1 HESX1 HMOX1 HMOX2 HNF4A HPCA HPCAL1 HPCAL4 HPRT1 HRAS HSP90AA1 HSP90AB1 HSP90B1 IFT88 IL10 IL31RA IL6 INKA1 INS
IP6K1 IP6K2 IP6K3 IPMK IRAG1 ISX ITGA2B ITPA KCNIP1 KCNIP2 KCNIP3 KCNIP4 KCNMA1 KCNU1 KIDINS220 KMT5A KRAS KRT20 KXD1 LAMC3 LCT LENG8 LIPA LMAN2 LONRF2
MAEA MAGI1 MAPK1 MAPK11 MAPK12 MAPK13 MAPK14 MAPK15 MAPK3 MAPK4 MAPK6 MAPK7 MAST1 MB MC3R MDN1 MEP1A MET MGAM MOCS1 MPG MPP2 MRAS MRRF MST1R
MTOR MUC7 MYC MYL1 MYL10 MYL11 MYL12A MYL12B MYL2 MYL3 MYL4 MYL5 MYL6 MYL6B MYL7 MYL9 MYLK MYO1A MYO1E MYO1F NAA60 NCALD NCAPH NCS1 NDUFB2
NEK2 NF1 NHERF4 NKPD1 NKX6-2 NME1 NME1-NME2 NME2 NME3 NME4 NME6 NME7 NOS1 NOS2 NOS3 NPPA NPPB NPPC NPR1 NPR2 NPR3 NRAS NRF1 NRIP3 NTF3
NTF4 NTNG1 NUDT2 OCM OCM2 OXT P4HB PCYT1A PDC PDCD2 PDE10A PDE11A PDE1A PDE1B PDE1C PDE2A PDE3A PDE3B PDE4A PDE4B PDE4C PDE4D PDE5A PDE6A PDE6B
PDE6C PDE6D PDE6G PDE6H PDE7A PDE7B PDE9A PDZK1 PFN3 PGC PHGR1 PKHD1L1 PKLR PKM PLA2G4E PLA2G4F PLBD1 PLD1 PLD2 PLEC PLXNA1 PLXNA2 PLXNA3 PLXNA4 PLXNB1
PLXNB2 PLXNB3 PLXNC1 PLXND1 PNPLA6 PNPLA7 POLR1A POLR1B POLR1C POLR1D POLR1E POLR1F POLR1H POLR2A POLR2B POLR2C POLR2D POLR2E POLR2F POLR2G POLR2H POLR2I POLR2J POLR2J3 POLR2K
POLR2L POLR3A POLR3B POLR3C POLR3D POLR3E POLR3F POLR3G POLR3GL POLR3H POLR3K POTEB2 POTEC POTED POTEE POTEF POTEG POTEH POTEI POTEJ POTEM PPP1R12C PPP3CA PPP3CB PPP3CC
PPP3R1 PPP3R2 PPP4C PPP6C PRDM10 PRKAA2 PRKACA PRKACB PRKACG PRKAG1 PRKAG2 PRKAG3 PRKAR1A PRKAR1B PRKAR2A PRKAR2B PRKCB PRKG1 PRKG2 PRKX PROCR PRPH2 PTGER4 PTGIR PTPN2
PTPN23 PTPN3 PTPN4 PTPN6 PTPN9 PTPRC PTPRN PTPRU PVALB PYDC1 QRSL1 QTRT1 RAB11A RAB11B RAB12 RAB14 RAB25 RAB2A RAB2B RAB39A RAB39B RAB42 RAB4A RAB4B RABL2A
RABL2B RAC1 RAC2 RAC3 RACK1 RALA RALB RAP1A RAP1B RAP2A RAP2B RAP2C RASD1 RASD2 RASL10A RASL10B RASL11A RASL11B RASL12 RBMS1 RBMS2 RBMS3 RCVRN RD3 RDH8
REM1 REM2 REN RERG RERGL RESP18 RFFL RFXANK RGS11 RGS9 RGS9BP RHBDL3 RHEB RHEBL1 RHO RHOA RHOB RHOBTB1 RHOBTB2 RHOBTB3 RHOC RHOD RHOF RHOG RHOH
RHOJ RHOQ RHOT1 RHOT2 RHOU RHOV RIT1 RIT2 RND1 RND2 RND3 ROM1 RPL32 RPS6KB1 RPS6KB2 RPTOR RRAD RRAS RRAS2 RS1 RUNDC3A S100A12 S100A8 S100B S100Z
SAG SBNO1 SCGN SCPEP1 SDHC SEMA3A SEMA3B SEMA3C SEMA3D SEMA3E SEMA3F SEMA3G SEMA4A SEMA4B SEMA4C SEMA4D SEMA4F SEMA4G SEMA5A SEMA5B SEMA6A SEMA6B SEMA6C SEMA6D SEMA7A
SERPINA1 SERPINB3 SFN SGK1 SGK2 SGK3 SI SIN3A SIN3B SIRT1 SLC18A1 SLC1A5 SLC24A1 SLC24A2 SLC25A18 SLC25A20 SLC26A3 SLC2A10 SLC2A12 SLC2A13 SLC2A6 SLC2A8 SLC34A1 SLC6A1 SLC6A11
SLC6A13 SLC7A3 SLC9A1 SLC9A2 SLC9A3 SLC9A4 SLC9A8 SMTNL1 SOD2 SORCS1 SORD SPATA21 SPDYA SRC SST SSTR1 SSTR2 SSTR3 SSTR4 SSTR5 STH STK31 STK32A STK32B STK32C
STK38 STK38L SUB1 SUGCT SUGT1 TAAR9 TANC1 TAT TBX1 TCTA TESC TFF3 TGM2 TMCO5A TMEM59L TMEM94 TNF TNNC1 TNNC2 TNNT2 TNNT3 TP53 TPI1 TRAP1 TRIM23
TRIM41 TRIO TRPC6 TSHZ1 TTC3 TXN TYR UACA UGCG UGGT1 UGT2B17 UGT8 USP32 VASP VEGFA VIL1 VRK3 VSNL1 VWA8 WDR31 WDTC1 YME1L1 YWHAB YWHAE YWHAG
YWHAH YWHAQ YWHAZ ZC4H2 ZNF658 ZSWIM2
